Organism: Homo sapiens
Source: miEAA, miRTarBase mature

microRNAs (26):
hsa-miR-1252-3p, hsa-miR-128-3p, hsa-miR-194-3p, hsa-miR-216a-3p, hsa-miR-26b-5p, hsa-miR-3153, hsa-miR-3202, hsa-miR-3681-3p, hsa-miR-3915, hsa-miR-3928-3p, hsa-miR-4436b-3p, hsa-miR-4476, hsa-miR-4632-5p, hsa-miR-4668-5p, hsa-miR-484, hsa-miR-5093, hsa-miR-603, hsa-miR-6733-5p, hsa-miR-6735-5p, hsa-miR-6739-5p, hsa-miR-6876-5p, hsa-miR-6879-5p, hsa-miR-6890-3p, hsa-miR-7-5p, hsa-miR-7843-5p,
hsa-miR-8485

microRNA set: TBC1D2B
